Organism: Homo sapiens
Source: Rat Genome Database disease ontology annotations
Evidence codes: IAGP association of genotype and phenotype; ISS sequence or structural similarity

Genes annotated directly (5):
- CEP78 (centrosomal protein 78): IAGP from ClinVar PMID:25741868
- GRM6 (glutamate metabotropic receptor 6): IAGP from ClinVar PMID:25741868
- TRPM1 (transient receptor potential cation channel subfamily M member 1): IAGP from ClinVar; IAGP from OMIM; IAGP from ClinVar PMID:17576681; 7 more
- NYX (nyctalopin): IAGP from ClinVar PMID:25741868
- GNAT1 (G protein subunit alpha transducin 1): IAGP from ClinVar PMID:25741868

Disease: congenital stationary night blindness 1C
A congenital stationary night blindness characterized by autosomal recessive that has material basis in homozygous or compound heterozygous mutation in the TRPM1 gene on chromosome 15q13-q14.
Identifier: DOID:0110867
Synonyms: congenital stationary night blindness 1C autosomal recessive; congenital stationary night blindness, type 1C; CSNB1C; CSNB, complete, autosomal recessive; TRPM1-related condition; TRPM1-RELATED DISORDERS
Parent terms: is a congenital stationary night blindness; is a autosomal recessive disease
